Phenotype: miRNA biogenesis defective
Species: Caenorhabditis elegans
Database: WormBase phenotype annotations
Description: Animals (or cells) exhibit defects in the ability to produce mature microRNAs (miRNAs) from a miRNA locus. The defects could be at the level of miRNA transcription, pri-miRNA processing, and/or pre-miRNA processing.
Identifier: WBPhenotype:0002528
Parent terms: is a miRNA expression variant
Child terms with annotated genes: pre miRNA processing defective (4)

Genes whose perturbation gives this phenotype (1):
- pash-1 (DRBM domain-containing protein): (allele) WBPaper00041677

Further genes annotated to more specific terms (4):
alg-1, alg-2, T07D3.10, T07D3.11
